# 5'-nucleotidase activity

Organism: Arabidopsis thaliana
Source: Gene Ontology annotations
Aspect: molecular function
Evidence codes: IBA biological aspect of ancestor; IDA direct assay; IEA electronic annotation

Catalysis of the reaction: a nucleoside 5'-phosphate + H2O = a nucleoside + phosphate.

Genes annotated directly (4):
- AT2G32150 (Haloacid dehalogenase-like hydrolase (HAD) superfamily protein): enables, IDA PMID:34824243
- AT2G38680 (5'-nucleotidase / magnesium ion binding protein): enables, IEA; IBA
- AT4G33140 (Haloacid dehalogenase-like hydrolase (HAD) superfamily protein): enables, IEA
- AT5G48960 (HAD-superfamily hydrolase, subfamily IG, 5'-nucleotidase): enables, IBA

Further genes annotated to more specific terms (2):
AT2G23820 AT1G26160

Identifier: GO:0008253
Synonyms: 5' nucleotidase activity
Parent terms: is a nucleotidase activity
Child terms with annotated genes: 5'-deoxynucleotidase activity (2)
